GO term: negative regulation of toll-like receptor 9 signaling pathway
Species: Caenorhabditis elegans
Database: Gene Ontology annotations
Description: Any process that stops, prevents, or reduces the frequency, rate, or extent of toll-like receptor 9 signaling pathway.
Identifier: GO:0034164
Synonyms: negative regulation of TLR9 signaling pathway; negative regulation of toll-like receptor 9 signalling pathway
Parent terms: is a regulation of toll-like receptor 9 signaling pathway; is a negative regulation of cytoplasmic pattern recognition receptor signaling pathway
Regulates: negatively regulates toll-like receptor 9 signaling pathway
Aspect: biological process
Evidence codes: IBA biological aspect of ancestor

Genes annotated directly (1):
- Y77E11A.12 (GRAM domain-containing protein): involved in, IBA
